small ribosomal subunit
Homo sapiens, Harmonizome dataset GO Cellular Component Annotations 2015

The smaller of the two subunits of a ribosome. (Gene Ontology, GO_0015935)

Link: http://amigo.geneontology.org/amigo/term/GO:0015935
Set type: cellular component

Genes (61):
RPS14 RPS5 RPSA RPS7 RPS17 RPS23 RPS2 RPS6 RPS15 KGD4 RPS4Y1 MRPS5 RPS9 RACK1 RPS10 IMP3 MRPS14 MRPS28 RPS11 MRPS31 RPS21 MRPS33 MRPS22 RPS25 MRPS7
RPS12 RPS28 DDX3X RPS3 MRPS15 MRPS11 MRPS2 MRPS12 RPS27 RPS24 RPS15A MRPS17 RPS16 EIF2D RPS20 MRPS9 MRPS21 MRPS6 RPS29 RPS27A RPS4X MRPS26 RPS3A RPS18 RPS13
RPS8 MCTS1 MRPS35 MRPS18A MRPS24 RPS19 DAP3 MRPS18B MRPS16 MRPS18C MRPL42
